Disease: Hypodysfibrinogenemia
Species: Homo sapiens
Database: DisGeNET, all sources
UMLS: C0472803
Class: Disease or Syndrome

Score 0.3 or more (1):
FGG

Score below 0.1, mostly text-mined (7):
- F3 (coagulation factor III, tissue factor)
- FGA (fibrinogen alpha chain)
- FGB (fibrinogen beta chain)
- FN1 (fibronectin 1)
- UROD (uroporphyrinogen decarboxylase)
- USP14 (ubiquitin specific peptidase 14)
- QTRT1 (queuine tRNA-ribosyltransferase catalytic subunit 1)
